DYSIHERBAINE
Homo sapiens, Probes & Drugs

Targets (5):
- GRIK1 (glutamate ionotropic receptor kainate type subunit 1): agonist; biochemical pActivity 9.13; cellular pActivity 9.13
- GRIK2 (glutamate ionotropic receptor kainate type subunit 2): agonist; biochemical pActivity 8.92; cellular pActivity 8.92
- GRIK3 (glutamate ionotropic receptor kainate type subunit 3): agonist
- GRIK5 (glutamate ionotropic receptor kainate type subunit 5): agonist
- GRIK4 (glutamate ionotropic receptor kainate type subunit 4): agonist
